MRGPRX1 (Homo sapiens): relations recorded in curated interaction databases

MRGPRX1 interacts with GNAI2 (BioGRID) [PMID 15782186]; GNAQ (BioGRID) [PMID 15782186]; GNB1 (BioGRID) [PMID 15782186]; GNG2 (BioGRID) [PMID 15782186].